Organism: Mus musculus
Source: miEAA, miRTarBase mature

microRNAs (12):
- mmu-miR-1b-5p
- mmu-miR-218-5p
- mmu-miR-329-3p
- mmu-miR-340-5p
- mmu-miR-362-3p
- mmu-miR-466f-3p
- mmu-miR-466i-3p
- mmu-miR-466m-3p
- mmu-miR-466o-3p
- mmu-miR-743a-3p
- mmu-miR-743b-3p
- mmu-miR-9-5p

microRNA set: Lin28b
